sensory organ development
Danio rerio, Gene Ontology annotations

The process whose specific outcome is the progression of sensory organs over time, from its formation to the mature structure.

Identifier: GO:0007423
Synonyms: sense organ development
Parent terms: is a animal organ development
Child terms with annotated genes: eye development (381); ear development (142); nose development (4); tongue development (3); neuromast development (59); taste bud development (3); otic vesicle development (42); sensory organ morphogenesis (231)
Aspect: biological process
Further genes annotated only to more specific terms: 503
Evidence codes: IBA biological aspect of ancestor; IEA electronic annotation; IMP mutant phenotype

Genes annotated directly (5):
- myo7aa (myosin VIIAa): acts upstream of or within, IMP PMID:15634702 | involved in, IEA
- pcdh15a (protocadherin-related 15a): acts upstream of or within, IMP PMID:15634702
- pax10 (paired box 10): involved in, IEA
- myo7ab (myosin VIIAb): involved in, IEA
- fat4 (FAT atypical cadherin 4): involved in, IEA

Genes annotated directly: involved in, IBA (15):
pax2a, neurod2, neurod6b, ascl1a, pax6a, neurod1, olig1, atoh1a, atoh7, pax6b, atoh1c, neurog1, neurod6a, bhlhe22, ascl1b
